Organism: Mus musculus
Source: MSigDB 2026.2.Mm, GO biological process

Members (41):
- Adar (adenosine deaminase, RNA-specific)
- Ago2 (argonaute RISC catalytic subunit 2)
- Bcdin3d (BCDIN3 domain containing)
- Bmp4 (bone morphogenetic protein 4)
- Dgcr8 (DGCR8, microprocessor complex subunit)
- Dnd1 (DND microRNA-mediated repression inhibitor 1)
- Elavl1 (ELAV like RNA binding protein 1)
- Elob (elongin B)
- Elobl (elongin B-like)
- Eloc (elongin C)
- Eri1 (exoribonuclease 1)
- Eri2 (exoribonuclease 2)
- Eri3 (exoribonuclease 3)
- Fmr1 (fragile X messenger ribonucleoprotein 1)
- Fxr1 (FMR1 autosomal homolog 1)
- Hnf1a (HNF1 homeobox A)
- Il6 (interleukin 6)
- Lin28a (lin-28 homolog A)
- Lin28b (lin-28 homolog B)
- Mael (maelstrom spermatogenic transposon silencer)
- Mecp2 (methyl CpG binding protein 2)
- Mir154 (microRNA 154)
- Mir361 (microRNA 361)
- Mirlet7a-2 (microRNA let7a-2)
- Prkra (protein kinase, interferon inducible double stranded RNA dependent activator)
- Pum1 (pumilio RNA-binding family member 1)
- Pum2 (pumilio RNA-binding family member 2)
- Ripk1 (receptor (TNFRSF)-interacting serine-threonine kinase 1)
- Stat3 (signal transducer and activator of transcription 3)
- Tarbp2 (TARBP2, RISC loading complex RNA binding subunit)
- Tent2 (terminal nucleotidyltransferase 2)
- Tgfb1 (transforming growth factor, beta 1)
- Tial1 (Tia1 cytotoxic granule-associated RNA binding protein-like 1)
- Tnrc6c (trinucleotide repeat containing 6c)
- Trim71 (tripartite motif-containing 71)
- Trp53 (transformation related protein 53)
- Trub1 (TruB pseudouridine (psi) synthase family member 1)
- Zc3h10 (zinc finger CCCH type containing 10)
- Zfp36 (zinc finger protein 36)
- Zmpste24 (zinc metallopeptidase, STE24)
- Zswim8 (zinc finger SWIM-type containing 8)

Set: GOBP_REGULATION_OF_GENE_SILENCING_BY_REGULATORY_NCRNA
regulation of gene silencing by regulatory ncRNA
Exact source: GO:0060966
